Ornithine decarboxylase (ODC1)
Therapeutic Target Database, successful target

Gene: ODC1
Synonyms: ODC
Class: Carbon-carbon lyase
EC number: EC 4.1.1.17
Function: Polyamines are essential for cell proliferation and are implicated in cellular processes, ranging from DNA replication to apoptosis. Catalyzes the first and rate-limiting step of polyamine biosynthesis that converts ornithine into putrescine, which is the precursor for the polyamines, spermidine and spermine.

Drugs by highest clinical status
Approved: Eflornithine (inhibitor)
Discontinued in Phase 2: Putrescine (inhibitor)
Investigative: APA (inhibitor); AMXT-1501 (inhibitor); (2R,5R)-delta-methyl-alpha-acetylenic putrescine (inhibitor); ZAPOTIN (inhibitor); LONCHOCARPUSONE (inhibitor); Alpha-monofluoromethyl-3,4-dehydroornithine methyl ester (inhibitor); Alpha-monofluoromethyl-3,4-dehydroornithine (inhibitor); N-Pyridoxyl-Glycine-5-Monophosphate (inhibitor); 4-hydroxylonchocarpin (inhibitor); Alpha-monofluoromethyl-3,4-dehydroornithine ethyl ester (inhibitor); 3-(Aminooxy)propan-1-amine hydrochloride (inhibitor); 3-methoxy-4-hydroxylonchocarpin (inhibitor); 1-Amino-3-(aminoxy)-2-propanol Dihydrochloride (inhibitor); G418 (inhibitor); Pyridoxine-5'-Phosphate (inhibitor); N'-Pyridoxyl-Lysine-5'-Monophosphate (inhibitor)
